Organism: Homo sapiens
Source: Human Phenotype Ontology gene annotations

Genes with this phenotype in their diseases (3):
- CANT1 (calcium activated nucleotidase 1): multiple epiphyseal dysplasia 7 (OMIM:617719, 2/2); Desbuquois dysplasia 1 (OMIM:251450)
- CSGALNACT1 (chondroitin sulfate N-acetylgalactosaminyltransferase 1): skeletal dysplasia, mild, with joint laxity and advanced bone age (OMIM:618870, 2/2)
- XYLT1 (xylosyltransferase 1): Desbuquois dysplasia 2 (OMIM:615777, 5/7)

Phenotype: Monkey wrench femoral neck
The femoral neck region shows medial metaphyseal beaking and a significant enlargement of the lesser trochanter (with some enlargement also of the greater trochanter), producing a monkey wrench (Swedish key) configuration of the proximal femur. A monkey wrench refers to a type of adjustable wrench with one fixed and one adjustable jaw at right angles to a straight handle.
Identifier: HP:0033102
Synonyms: Monkey wrench appearance of femoral neck; Monkey wrench configuration of the proximal femur; Swedish key appearance of femoral neck; Swedish key configuration of the proximal femur
Parent terms: is a Abnormal femoral neck morphology
